Female pattern alopecia (disorder)
Homo sapiens, DisGeNET, curated associations

UMLS: C0263477
Class: Disease or Syndrome

Associated genes (15):
- PARP1 (poly(ADP-ribose) polymerase 1): score 0.30; CTD; 1 papers
- AR (androgen receptor): score 0.30; CTD; 1 papers
- RHOA (ras homolog family member A): score 0.30; CTD; 1 papers
- ABCC2 (ATP binding cassette subfamily C member 2): score 0.30; CTD; 1 papers
- CRH (corticotropin releasing hormone): score 0.30; CTD; 1 papers
- MTHFR (methylenetetrahydrofolate reductase): score 0.30; CTD; 1 papers
- PRKAR1A (protein kinase cAMP-dependent type I regulatory subunit alpha): score 0.30; CTD; 1 papers
- SRD5A2 (steroid 5 alpha-reductase 2): score 0.30; CTD; 1 papers
- SUPV3L1 (Suv3 like RNA helicase): score 0.30; CTD; 1 papers
- VDR (vitamin D receptor): score 0.30; CTD; 2 papers
- ZFP36 (ZFP36 zinc finger CCCH-type): score 0.30; CTD; 1 papers
- TNFRSF10A (TNF receptor superfamily member 10a): score 0.30; CTD; 1 papers
- BRD4 (bromodomain containing 4): score 0.30; CTD; 1 papers
- ZDHHC13 (zDHHC palmitoyltransferase 13): score 0.30; CTD; 1 papers
- HR (HR lysine demethylase and nuclear receptor corepressor): score 0.30; CTD; 1 papers
